FOXM1 (forkhead box M1)
Homo sapiens, ChEA3 tissue library, other lower GI

Content: genes co-expressed with the factor in samples of this tissue

Co-expressed genes (300):
IQGAP3, NCAPD2, MCM2, RBBP7, MKI67, MCM4, TPX2, LMNB1, NSD2, LMNB2, RRM1, RCC2, TIMELESS, PCNA, NONO, FEN1, H2AZ2, TUBB, MCM3, PRC1, SPAG5, KPNA2, TICRR, RACGAP1, TFDP1,
KIF23, ODC1, COPG2, BUB1B, CCNB1, SEPHS1, HNRNPA1, KDM1A, CKAP5, FANCI, NUP210, KIFC1, HNRNPL, HMGN2, INCENP, NUP188, RFWD3, KIF20A, VANGL2, PHC1, PREP, USP22, PTCH1, TSC22D1, TCF19,
FZD1, HTATSF1, NCAPG2, LRIG1, CHD3, CBX2, APP, GALNT10, CS, KIF4A, FAM168B, TYMS, TATDN2, SH3BP4, PLCG1, CEP55, EZH2, HSP90AB1, RTL9, GREM2, SRSF9, MYH10, ANLN, PARP1, UHRF1,
NUSAP1, HASPIN, MTA2, IARS2, MDH1, EWSR1, KPNB1, IPO5, ERLIN1, SENP3, QSOX2, ILF3, HNRNPUL2-BSCL2, CCT5, EFNB2, MELK, TAF15, MCM7, E2F8, SMC1A, NREP, LARP1, IGLVIVOR22-1, LRP4, CCAR2,
RP11-22B23.2, SREBF2, ZNF740, POLE, ACACA, SNRNP200, MCM6, ADNP, DDX11, ADCYAP1R1, DACT1, MTCL1, ARID1A, ARHGEF11, AMOTL1, PAICS, NPM1, FRAS1, DDX42, SIN3A, CNN3, SEPTIN8, NEO1, ADAR, RTL6,
UBR7, KHDRBS1, CTCF, NUP205, CDCA7, OBSCN, GOLM1, FKBP9, CCT4, LDB1, ARHGAP35, PNMA1, STARD7, GART, CASC3, TMEM248, PABPC1, PBX2, TMEM106C, AC073465.1, RCOR2, GCN1, LSM14B, RAD21, SIPA1L1,
HNRNPC, ZNF384, AMER1, MSH6, ZC3H7B, MRPS27, FH, KDM3B, TENT4A, NINL, EIF2AK1, GID8, DHX9, DDX47, PKP2, NOP9, HDGF, BOD1, RPA1, LRPPRC, HSPD1, RCOR1, PAQR4, RASSF2, ADH5,
SLC35E2B, MSH2, COL7A1, NSUN2, AGO1, PRPF8, FN1, ELP1, BLTP2, CCNA2, TCF20, ARHGAP11A, UBA2, DLGAP5, NECTIN1, MTOR, EPHB2, TXNDC5, ZBTB40, GNG8, ADD1, CMTR1, APH1A, RMI2, SSRP1,
GPRASP2, CCND1, EXT2, GPSM2, SF3B3, NCAPD3, GLI1, EIF3L, NUCLEOLIN, CRKL, KIF15, CCDC136, GGH, XPO7, PRRC2A, SLC39A7, ABCC5, TACC3, FBN3, POLR1A, CBX5, SMARCD1, CHTF8, HMGA1, PYGO2,
RRP1B, ZNF318, DTL, RP11-572P18.1, EIF4B, METTL9, NIPSNAP1, ENC1, EEF2, ILF2, GANAB, MTHFD1, VIM, YWHAQ, FBXO21, TOP2A, CDCA2, HACD3, EIF4G2, DIDO1, RRM2, PHC1P1, URI1, PPP1R1B, ANAPC1,
KIF11, TFCP2, POM121, FAM168A, ZBTB12, NEK9, IARS1, IGDCC4, IPO9, GPR107, ASB1, WDR6, POLA1, PRKDC, MYBL2, NDC1, NEMP1, KCTD15, KDM5C, CSNK2A2, OR13E1P, PPIF, UBP1, HNRNPUL2, XRCC5,
EPRS1, SEC24C, KMT2D, CAMSAP1, RPL4, STK35, PHF19, CAD, EDAR, ORC1, PRRC2B, TARBP1, ESPL1, TP53BP2, GPC4, NCAPH, CNOT1, ACIN1, AMOT, CDC25A, CTD-2561J22.3, TUBA1B, CEP85, AUTS2, NCAPG
